Lbp
Mus musculus, miEAA, miRTarBase mature

microRNAs (4):
- mmu-miR-466d-5p
- mmu-miR-466i-5p
- mmu-miR-466k
- mmu-miR-466l-5p
